CEBPE (CCAAT enhancer binding protein epsilon)
Homo sapiens, ChEA3 tissue library, colon

Content: genes co-expressed with the factor in samples of this tissue

Co-expressed genes (300):
CMTM5 TRDV1 TRBV11-3 TRBV11-1 RP4-725G10.3 RP11-262D11.2 RP11-266L9.4 OR56A4 FSCB TUBAP1 AC136352.2 OR4P1P MAN1A2P1 MICOS10P2 DEFA9P RP11-960H2.1 OR4K15 DEFB123 RP11-140I16.2 AC012354.8 FTLP19 RP11-552J9.9 OR10B1P PRELID3BP5 AC009541.1
OR2T33 OR4N5 SRIP3 CSNK1A1P3 AC013467.1 AC092646.1 C1QBPP1 CH17-60O17.4 RP11-451O13.1 RP1-102G20.4 OR4A21P CIR1P1 AC068538.2 BOLA3P2 RP13-13A3.1 RP11-145A3.4 SEC11B RP11-744H18.1 RP11-780M14.1 LONRF2P2 CTD-2557P19.4 WBP1LP1 TUBB8P10 AC144838.3 RPS20P21
FHP1 PABPN1L HNRNPA1P1 RP11-583F24.5 IGKV1D-22 DAP3P1 RP11-294C11.8 MIOXP1 RP11-1110J8.1 IGHV1OR15-6 DASS-161H22.6 KHDC1P1 RP11-90D4.4 RPL12P6 RP11-101E19.8 ATP1B3P1 SNRPGP10 RPL17P43 CYP2T3P SFTPC AC018880.1 ZNF859P CTD-2528L19.3 TPT1P1 RP11-347H15.5
GABRG1 AL161905.1 KRT2 OR7E125P RP11-248J23.7 RP11-27M5.1 RP4-796I17.5 RP11-231I13.2 AC092638.1 DUX4 AC019185.2 CCT4P2 OR6K1P VSTM1 OPN4 CH17-128G5.1 AK4P6 NPM1P17 RP11-374M1.10 ZNF603P HSPE1P2 CTC-523E23.10 RP11-486O13.5 IGLV11-55 FTLP8
RP11-351I21.6 FKBP4P6 GGT2P RP11-554D14.4 RP11-211N8.6 RP4-801G22.2 CH17-262O2.1 OR2AT1P RP11-56M3.1 HSPE1P8 RP11-521A24.1 CTC-493P15.2 RPL31P58 VDAC1P2 TAS2R5 NHP2P2 CLPS RP11-588L15.1 PHOX2A AC007908.1 NHLRC1 SCGB3A1 CSNK1A1L ABCG4 AC016734.2
ZNF729 TPM3P2 MEP1AP4 RP11-201K10.3 RPS15AP24 SPO11 TMEFF2 HMGCLL1 FMO6P ZNF214 IGHV1-68 RP11-293A21.2 IL13 COX5BP6 CIAO2AP2 NEK2P4 FO538757.2 RP11-1180F24.1 RP11-104C4.6 WFDC6 RP1-144F13.4 RP11-548K12.1 SFTPA1 NPAP1P4 CXCR6
AC105052.1 GGT4P RSL24D1P9 MTCO1P46 VTI1BP1 GGTLC2 IPMKP1 CLK2P1 PIH1D2 CLC ANKRD35 CCR3 CTD-2315A10.2 OR7E59P KRTAP13-2 AC007389.2 KLKP1 TRDC GAPT RP11-384B12.2 BMPR1AP1 OLIG1 AC007790.4 PNOC NCF4
AADACL3 OR7E55P MS4A3 FTLP15 SERBP1P6 RP11-54F2.1 TIPE2 KRT18P2 BGLAP RP11-812E19.9 ADH5P4 CNGB3 LST1 PPIAP13 SLC46A2 DAP3P2 RPL7P29 KRT18P45 IGHVII-26-2 CTD-2290C23.2 SUB1P1 ST13P10 ZNF287 IGSF11 FERMT3
RP11-257K9.8 HNRNPA1P13 ALOX5 RBPJP6 HLA-W CD40LG ZNF613 CXorf65 SLA2 HNRNPA1P37 RPL19P21 RPS3AP4 RP11-468E2.6 DUS2 MAG IGKV2D-23 CD247 UBQLN3 GPR25 SELPLG LRRC25 PIERCE2 LIMD2 RP11-19G24.1 GMFG
ENKUR HDGFP1 PYHIN1 DPEP2 PSTPIP1 LYZL1 RP11-309P22.1 GRAP2 AL138479.3 RP11-112N19.2 GMIP ATP5PBP6 IL12RB1 SNX20 CCKAR PLD4 OLIG2 MAP3K7CL PLEKHF1 ZAR1 RP11-312J18.5 DOK2 WAS TIMCCP1 RPS2P55
ITGB2 KRT16P6 RASSF5 GATA1 NAPSA THEMIS2 NRBF2 RP11-436H11.1 AP000705.8 BORCS7-ASMT VTI1BP2 SPI1 RGS14 BIN2 LSP1 COMMD8 RP11-570P14.1 ARHGAP25 RP11-325P15.2 PSMC1P9 CNPY3 OSCAR RNF166 HCG4P11 SPANXB1
PTPN6 C19orf38 ALOX5AP GPSM3 CORO1A NFE2 LYL1 MSRB1 FUT7 RP11-327P2.7 SNX11 C3orf49 GIMAP2 S1PR4 RPS24P17 RP11-553E24.1 TRBV19 AC022210.2 ARHGDIB RPS26P47 FES ARHGAP9 ARMH1 SASH3 CD5
